Organism: Sus scrofa
Source: miEAA, miRBase Chromosomes precursor

microRNAs (1):
- ssc-mir-1249-2

microRNA set: Chromosome UScaf1993
